Subepithelial Fibroblasts in Middle Ear Cholesteatoma
Homo sapiens, Enrichr library Elsevier Pathway Collection

Set type: genes taking part in a curated pathway
Resource: http://www.transgene.ru/disease-pathways/

Genes (46):
- MAPK14 (mitogen-activated protein kinase 14)
- MAP2K4 (mitogen-activated protein kinase kinase 4)
- MAPK10 (mitogen-activated protein kinase 10)
- MAP2K6 (mitogen-activated protein kinase kinase 6)
- TNF (tumor necrosis factor)
- IRAK1 (interleukin 1 receptor associated kinase 1)
- MYD88 (MYD88 innate immune signal transduction adaptor)
- MAP2K3 (mitogen-activated protein kinase kinase 3)
- RAC1 (Rac family small GTPase 1)
- FOS (Fos proto-oncogene, AP-1 transcription factor subunit)
- FGF7 (fibroblast growth factor 7)
- RAF1 (Raf-1 proto-oncogene, serine/threonine kinase)
- MAP3K5 (mitogen-activated protein kinase kinase kinase 5)
- TNFRSF1B (TNF receptor superfamily member 1B)
- SOS1 (SOS Ras/Rac guanine nucleotide exchange factor 1)
- CCL20 (C-C motif chemokine ligand 20)
- EGF (epidermal growth factor)
- MAPK9 (mitogen-activated protein kinase 9)
- GAB1 (GRB2 associated binding protein 1)
- IL1A (interleukin 1 alpha)
- MAP2K7 (mitogen-activated protein kinase kinase 7)
- IL1RAP (interleukin 1 receptor accessory protein)
- MAPK8 (mitogen-activated protein kinase 8)
- TRAF6 (TNF receptor associated factor 6)
- MAP3K14 (mitogen-activated protein kinase kinase kinase 14)
- TRADD (TNFRSF1A associated via death domain)
- MAP3K1 (mitogen-activated protein kinase kinase kinase 1)
- TRAF2 (TNF receptor associated factor 2)
- JUN (Jun proto-oncogene, AP-1 transcription factor subunit)
- IL1B (interleukin 1 beta)
- MAPK1 (mitogen-activated protein kinase 1)
- TNFRSF1A (TNF receptor superfamily member 1A)
- IRAK4 (interleukin 1 receptor associated kinase 4)
- TGFA (transforming growth factor alpha)
- MAP3K7 (mitogen-activated protein kinase kinase kinase 7)
- IL1R1 (interleukin 1 receptor type 1)
- SHC1 (SHC adaptor protein 1)
- GRB2 (growth factor receptor bound protein 2)
- CSF2 (colony stimulating factor 2)
- NFKBIA (NFKB inhibitor alpha)
- EGFR (epidermal growth factor receptor)
- MAP2K2 (mitogen-activated protein kinase kinase 2)
- ICAM1 (intercellular adhesion molecule 1)
- MAPK3 (mitogen-activated protein kinase 3)
- EREG (epiregulin)
- MAP2K1 (mitogen-activated protein kinase kinase 1)
